Gene list: activin
Species: Homo sapiens
Database: Harmonizome dataset GeneRIF Biological Term Annotations
Set type: biological term
Association: gene-biological term associations from literature-supported statements describing functions of genes
Measurement: association by literature curation

Genes (103):
- ACVR1 (activin A receptor type 1)
- ACVR1B (activin A receptor type 1B)
- ACVR1C (activin A receptor type 1C)
- ACVR2A (activin A receptor type 2A)
- ACVR2B (activin A receptor type 2B)
- ACVRL1 (activin A receptor like type 1)
- AHSP (alpha hemoglobin stabilizing protein)
- AKR1C3 (aldo-keto reductase family 1 member C3)
- AKT1 (AKT serine/threonine kinase 1)
- ANKRD1 (ankyrin repeat domain 1)
- AR (androgen receptor)
- ARX (aristaless related homeobox)
- BDNF (brain derived neurotrophic factor)
- BMP2 (bone morphogenetic protein 2)
- BMP4 (bone morphogenetic protein 4)
- BMP7 (bone morphogenetic protein 7)
- BMPR1B (bone morphogenetic protein receptor type 1B)
- BMPR2 (bone morphogenetic protein receptor type 2)
- CCL2 (C-C motif chemokine ligand 2)
- CDH1 (cadherin 1)
- CDH2 (cadherin 2)
- CDKN1A (cyclin dependent kinase inhibitor 1A)
- CRH (corticotropin releasing hormone)
- CRIPTO (cripto, EGF-CFC family member)
- CYP19A1 (cytochrome P450 family 19 subfamily A member 1)
- DIABLO (diablo IAP-binding mitochondrial protein)
- DOK1 (docking protein 1)
- EGF (epidermal growth factor)
- EGLN3 (egl-9 family hypoxia inducible factor 3)
- ENG (endoglin)
- FGF1 (fibroblast growth factor 1)
- FGF2 (fibroblast growth factor 2)
- FKBP1A (FKBP prolyl isomerase 1A)
- FOXL2 (forkhead box L2)
- FOXO1 (forkhead box O1)
- FSHB (follicle stimulating hormone subunit beta)
- FST (follistatin)
- FSTL3 (follistatin like 3)
- FURIN (furin, paired basic amino acid cleaving enzyme)
- GCG (glucagon)
- GDF11 (growth differentiation factor 11)
- GDF2 (growth differentiation factor 2)
- GDF9 (growth differentiation factor 9)
- GPC1 (glypican 1)
- GSC (goosecoid homeobox)
- GSK3A (glycogen synthase kinase 3 alpha)
- GSK3B (glycogen synthase kinase 3 beta)
- H2AX (H2A.X variant histone)
- HAMP (hepcidin antimicrobial peptide)
- IFNG (interferon gamma)
- IL13 (interleukin 13)
- IL1A (interleukin 1 alpha)
- IL6 (interleukin 6)
- INHA (inhibin subunit alpha)
- INHBA (inhibin subunit beta A)
- INHBB (inhibin subunit beta B)
- INHBC (inhibin subunit beta C)
- INHBE (inhibin subunit beta E)
- INS (insulin)
- KITLG (KIT ligand)
- MAP2K6 (mitogen-activated protein kinase kinase 6)
- MAPK1 (mitogen-activated protein kinase 1)
- MAPK11 (mitogen-activated protein kinase 11)
- MAPK14 (mitogen-activated protein kinase 14)
- MAPK3 (mitogen-activated protein kinase 3)
- MECOM (MDS1 and EVI1 complex locus)
- MEN1 (menin 1)
- MIR143 (microRNA 143)
- MMP3 (matrix metallopeptidase 3)
- MMP7 (matrix metallopeptidase 7)
- MSTN (myostatin)
- MUC1 (mucin 1, cell surface associated)
- NFE2 (nuclear factor, erythroid 2)
- NODAL (nodal growth differentiation factor)
- NOG (noggin)
- NOS2 (nitric oxide synthase 2)
- PAX4 (paired box 4)
- PCSK6 (proprotein convertase subtilisin/kexin type 6)
- PDX1 (pancreatic and duodenal homeobox 1)
- POMC (proopiomelanocortin)
- POU1F1 (POU class 1 homeobox 1)
- PRL (prolactin)
- PSMD9 (proteasome 26S subunit, non-ATPase 9)
- PTGS2 (prostaglandin-endoperoxide synthase 2)
- SHH (sonic hedgehog signaling molecule)
- SMAD1 (SMAD family member 1)
- SMAD2 (SMAD family member 2)
- SMAD3 (SMAD family member 3)
- SMAD4 (SMAD family member 4)
- SMAD7 (SMAD family member 7)
- SMURF1 (SMAD specific E3 ubiquitin protein ligase 1)
- STAR (steroidogenic acute regulatory protein)
- TCF3 (transcription factor 3)
- TERF2 (telomeric repeat binding factor 2)
- TGFB1 (transforming growth factor beta 1)
- TGFBR1 (transforming growth factor beta receptor 1)
- TGFBR3 (transforming growth factor beta receptor 3)
- TMEFF1 (transmembrane protein with EGF like and two follistatin like domains 1)
- VEGFA (vascular endothelial growth factor A)
- VHL (von Hippel-Lindau tumor suppressor)
- WFIKKN1 (WAP, follistatin/kazal, immunoglobulin, kunitz and netrin domain containing 1)
- WFIKKN2 (WAP, follistatin/kazal, immunoglobulin, kunitz and netrin domain containing 2)
- ZFYVE9 (zinc finger FYVE-type containing 9)
